Organism: Rattus norvegicus
Source: Gene Ontology annotations
Aspect: biological process
Evidence codes: ISO sequence orthology; ISS sequence or structural similarity

Genes annotated directly (3):
- Mir222 (microRNA 222): involved in, ISO
- Mir221 (microRNA 221): involved in, ISO
- Park7 (Parkinsonism associated deglycase): involved in, ISS; ISO

GO term: negative regulation of TRAIL-activated apoptotic signaling pathway
Any process that stops, prevents or reduces the frequency, rate or extent of TRAIL-activated apoptotic signaling pathway.
Identifier: GO:1903122
Synonyms: down regulation of TRAIL-activated apoptotic signaling pathway; down regulation of TRAIL-activated extrinsic apoptotic signaling pathway; down regulation of TRAIL-induced apoptotic signaling pathway; down regulation of tumor necrosis factor-related apoptosis-inducing ligand apoptotic signaling pathway; down-regulation of TRAIL-activated apoptotic signaling pathway; down-regulation of TRAIL-activated extrinsic apoptotic signaling pathway
Parent terms: is a negative regulation of extrinsic apoptotic signaling pathway via death domain receptors; is a regulation of TRAIL-activated apoptotic signaling pathway
Regulates: negatively regulates TRAIL-activated apoptotic signaling pathway
